Organism: Homo sapiens
Source: DSigDB
Evidence: kinase inhibitor profiling, MRC panel

Targets (12):
- CDK2 (cyclin dependent kinase 2): 5.0% of control activity at 0.10uM; 2.0% of control activity at 1.00uM
- CLK2 (CDC like kinase 2): 4.0% of control activity at 1.00uM
- DYRK1A (dual specificity tyrosine phosphorylation regulated kinase 1A): 13.0% of control activity at 1.00uM
- INSR (insulin receptor): 6.0% of control activity at 1.00uM
- MAP3K11 (mitogen-activated protein kinase kinase kinase 11): 8.0% of control activity at 1.00uM
- MAP3K9 (mitogen-activated protein kinase kinase kinase 9): 4.0% of control activity at 1.00uM
- MAPK15 (mitogen-activated protein kinase 15): 6.0% of control activity at 1.00uM
- NTRK1 (neurotrophic receptor tyrosine kinase 1): 9.0% of control activity at 1.00uM
- PIM3 (Pim-3 proto-oncogene, serine/threonine kinase): 10.0% of control activity at 1.00uM
- SRC (SRC proto-oncogene, non-receptor tyrosine kinase): 3.0% of control activity at 1.00uM
- SRPK1 (SRSF protein kinase 1): 14.0% of control activity at 1.00uM
- YES1 (YES proto-oncogene 1, Src family tyrosine kinase): 11.0% of control activity at 1.00uM

Compound: Purvalanol B
